growing cell tip
Xenopus laevis, Gene Ontology annotations

The region at either end of the longest axis of a cylindrical or elongated cell, where polarized growth occurs.

Identifier: GO:0035838
Synonyms: growing cell end
Parent terms: is a site of polarized growth; is a cell tip
Aspect: cellular component
Evidence codes: ISS sequence or structural similarity

Genes annotated directly (1):
- pi4k2a.L (phosphatidylinositol 4-kinase type 2 alpha L homeolog): located in, ISS
